SIKE1
Homo sapiens, miEAA, miRTarBase mature

microRNAs (64):
- hsa-miR-6086
- hsa-miR-208a-3p
- hsa-miR-3929
- hsa-miR-377-5p
- hsa-miR-3622b-3p
- hsa-miR-30c-5p
- hsa-miR-148a-5p
- hsa-miR-218-5p
- hsa-miR-146a-5p
- hsa-miR-6516-5p
- hsa-miR-4495
- hsa-miR-6840-3p
- hsa-miR-3622a-3p
- hsa-miR-30d-5p
- hsa-miR-499a-5p
- hsa-miR-7162-5p
- hsa-miR-3689d
- hsa-miR-548av-3p
- hsa-miR-3613-3p
- hsa-miR-485-5p
- hsa-miR-379-3p
- hsa-miR-6499-3p
- hsa-miR-4768-3p
- hsa-miR-6893-5p
- hsa-miR-665
- hsa-miR-7847-3p
- hsa-miR-1827
- hsa-miR-2054
- hsa-miR-30a-5p
- hsa-miR-4649-3p
- hsa-miR-455-3p
- hsa-miR-4478
- hsa-miR-208b-3p
- hsa-miR-30e-5p
- hsa-miR-516a-3p
- hsa-miR-190a-3p
- hsa-miR-2115-5p
- hsa-miR-7159-3p
- hsa-miR-20b-5p
- hsa-miR-6880-5p
- hsa-miR-6884-5p
- hsa-miR-4722-5p
- hsa-miR-6083
- hsa-miR-519d-3p
- hsa-miR-516b-3p
- hsa-let-7b-5p
- hsa-miR-4424
- hsa-miR-20a-5p
- hsa-miR-6851-5p
- hsa-miR-3174
- hsa-miR-641
- hsa-miR-940
- hsa-miR-6808-5p
- hsa-miR-17-5p
- hsa-miR-411-3p
- hsa-miR-106b-5p
- hsa-miR-3617-5p
- hsa-miR-103a-2-5p
- hsa-miR-6134
- hsa-miR-30b-5p
- hsa-miR-380-3p
- hsa-miR-93-5p
- hsa-miR-6765-3p
- hsa-miR-7160-5p
